Organism: Danio rerio
Source: Gene Ontology annotations
Aspect: cellular component
Evidence codes: IBA biological aspect of ancestor; IEA electronic annotation

Genes annotated directly (1):
- vac14 (vac14 homolog (S. cerevisiae)): part of, IEA; IBA

GO term: PAS complex
A phosphatidylinositol kinase complex that contains a phosphatidylinositol-3-phosphate 5-kinase subunit (Fab1p in yeast; PIKFYVE in mammals), a kinase activator, and a phosphatase, and may also contain additional proteins; it is involved in regulating the synthesis and turnover of phosphatidylinositol 3,5-bisphosphate. In mammals the complex is composed of PIKFYVE, FIG4 and VAC14. In yeast it is composed of Atg18p, Fig4p, Fab1p, Vac14p and Vac7p.
Identifier: GO:0070772
Parent terms: is a transferase complex, transferring phosphorus-containing groups; is a membrane protein complex; part of vacuolar membrane
